Transcription factor: Nfil3 (nuclear factor, interleukin 3, regulated)
Species: Mus musculus
Database: TransmiR v3, ChIP-seq

Level 1: binding at a predicted promoter (68):
- mmu-mir-9-3
- mmu-mir-12184
- mmu-mir-6969
- mmu-mir-128-2
- mmu-mir-3473c
- mmu-mir-101a
- mmu-mir-1956
- mmu-mir-7212
- mmu-mir-3084-2
- mmu-mir-6537
- mmu-mir-5121
- mmu-mir-3073b
- mmu-mir-6917
- mmu-mir-1948
- mmu-mir-5623
- mmu-mir-688
- mmu-mir-6349
- mmu-mir-7025
- mmu-mir-350
- mmu-mir-6957
- mmu-mir-7684
- mmu-mir-6995
- mmu-mir-1894
- mmu-mir-7117
- mmu-mir-6353
- mmu-mir-1970b
- mmu-mir-483
- mmu-mir-704
- mmu-mir-5135
- mmu-mir-5627
- mmu-mir-702
- mmu-mir-7653
- mmu-mir-1936
- mmu-mir-191
- mmu-mir-3968
- mmu-mir-6376
- mmu-mir-8120
- mmu-mir-12192
- mmu-mir-3960
- mmu-mir-707
- mmu-mir-6902
- mmu-mir-7073
- mmu-mir-6236
- mmu-mir-7240
- mmu-mir-7650
- mmu-mir-378a
- mmu-mir-425
- mmu-mir-292b
- mmu-mir-219b
- mmu-mir-2861
- mmu-mir-130a
- mmu-mir-3057
- mmu-mir-6977
- mmu-mir-22
- mmu-mir-5620
- mmu-mir-6415
- mmu-mir-6930
- mmu-mir-290b
- mmu-mir-12201
- mmu-mir-7671
- mmu-mir-1964
- mmu-mir-6345
- mmu-mir-12191
- mmu-mir-3473d
- mmu-mir-12196
- mmu-mir-101c
- mmu-mir-7042
- mmu-mir-6546

Level 2: binding at a promoter supported by high-throughput data (31):
mmu-mir-147, mmu-mir-1929, mmu-mir-1930, mmu-mir-1938, mmu-mir-207, mmu-mir-3064, mmu-mir-3084-1, mmu-mir-5124a, mmu-mir-6371, mmu-mir-6392, mmu-mir-6418, mmu-mir-6907, mmu-mir-6908, mmu-mir-6916, mmu-mir-692-1, mmu-mir-694, mmu-mir-6958, mmu-mir-6966, mmu-mir-6967-1, mmu-mir-6967-2, mmu-mir-6972, mmu-mir-6978, mmu-mir-6990, mmu-mir-7019, mmu-mir-7024,
mmu-mir-7031, mmu-mir-7064, mmu-mir-7087, mmu-mir-719, mmu-mir-7219, mmu-mir-7648
